GOBP_MICROTUBULE_POLYMERIZATION_OR_DEPOLYMERIZATION
Homo sapiens, MSigDB 2026.2.Hs, GO biological process

microtubule polymerization or depolymerization

Exact source: GO:0031109

Members (140):
- TUBG2 (tubulin gamma 2)
- GBA2 (glucosylceramidase beta 2)
- CEP192 (centrosomal protein 192)
- STMN2 (stathmin 2)
- STMN3 (stathmin 3)
- TTBK2 (tau tubulin kinase 2)
- SPAST (spastin)
- STMN4 (stathmin 4)
- HAUS5 (HAUS augmin like complex subunit 5)
- ANKRD53 (ankyrin repeat domain 53)
- ARL2 (ARF like GTPase 2)
- INPP5J (inositol polyphosphate-5-phosphatase J)
- MAPRE3 (microtubule associated protein RP/EB family member 3)
- GIT1 (GIT ArfGAP 1)
- TPPP2 (tubulin polymerization promoting protein family member 2)
- NUMA1 (nuclear mitotic apparatus protein 1)
- ABL1 (ABL proto-oncogene 1, non-receptor tyrosine kinase)
- STMN1 (stathmin 1)
- HAUS3 (HAUS augmin like complex subunit 3)
- CLASP2 (cytoplasmic linker associated protein 2)
- MAP1B (microtubule associated protein 1B)
- MAPRE1 (microtubule associated protein RP/EB family member 1)
- TPPP (tubulin polymerization promoting protein)
- KATNB1 (katanin regulatory subunit B1)
- HAUS1 (HAUS augmin like complex subunit 1)
- NAV3 (neuron navigator 3)
- CDKL5 (cyclin dependent kinase like 5)
- GAS2L2 (growth arrest specific 2 like 2)
- SNCA (synuclein alpha)
- FGF13 (fibroblast growth factor 13)
- APC2 (APC regulator of Wnt signaling pathway 2)
- MZT2B (mitotic spindle organizing protein 2B)
- PRUNE1 (prune exopolyphosphatase 1)
- CLIP3 (CAP-Gly domain containing linker protein 3)
- ACTB (actin beta)
- CCDC66 (coiled-coil domain containing 66)
- NIN (ninein)
- TUBGCP4 (tubulin gamma complex component 4)
- OCLN (occludin)
- CRYAB (crystallin alpha B)
- SLAIN1 (SLAIN family member 1)
- TUBGCP5 (tubulin gamma complex component 5)
- TPPP3 (tubulin polymerization promoting protein family member 3)
- CPAP (centrosome assembly and centriole elongation protein)
- MAPT (microtubule associated protein tau)
- PCNT (pericentrin)
- HSPA1A (heat shock protein family A (Hsp70) member 1A)
- MAP4 (microtubule associated protein 4)
- NME7 (NME/NM23 family member 7)
- MAPRE2 (microtubule associated protein RP/EB family member 2)
- EML2 (EMAP like 2)
- CLIP1 (CAP-Gly domain containing linker protein 1)
- CKAP2 (cytoskeleton associated protein 2)
- HSPA1B (heat shock protein family A (Hsp70) member 1B)
- KIF18A (kinesin family member 18A)
- AKAP9 (A-kinase anchoring protein 9)
- SLAIN2 (SLAIN family member 2)
- PDE4DIP (phosphodiesterase 4D interacting protein)
- MAP2 (microtubule associated protein 2)
- NEDD1 (NEDD1 gamma-tubulin ring complex targeting factor)
- TPX2 (TPX2 microtubule nucleation factor)
- TBCD (tubulin folding cofactor D)
- CCDC57 (coiled-coil domain containing 57)
- CAMSAP3 (calmodulin regulated spectrin associated protein family member 3)
- HDAC6 (histone deacetylase 6)
- ATXN7 (ataxin 7)
- HDGFL3 (HDGF like 3)
- TOGARAM1 (TOG array regulator of axonemal microtubules 1)
- PSRC1 (proline and serine rich coiled-coil 1)
- CIB1 (calcium and integrin binding 1)
- HAUS4 (HAUS augmin like complex subunit 4)
- TUBB4A (tubulin beta 4A class IVa)
- BMERB1 (bMERB domain containing 1)
- NDEL1 (nudE neurodevelopment protein 1 like 1)
- MAP1S (microtubule associated protein 1S)
- FKBP4 (FKBP prolyl isomerase 4)
- NDE1 (nudE neurodevelopment protein 1)
- DCTN1 (dynactin subunit 1)
- CNP (2',3'-cyclic nucleotide 3' phosphodiesterase)
- NCKAP5 (NCK associated protein 5)
- MZT2A (mitotic spindle organizing protein 2A)
- MZT1 (mitotic spindle organizing protein 1)
- DYRK1A (dual specificity tyrosine phosphorylation regulated kinase 1A)
- TUBGCP6 (tubulin gamma complex component 6)
- TUBGCP3 (tubulin gamma complex component 3)
- BLOC1S2 (biogenesis of lysosomal organelles complex 1 subunit 2)
- CDK5R1 (cyclin dependent kinase 5 regulatory subunit 1)
- TUBGCP2 (tubulin gamma complex component 2)
- DRG1 (developmentally regulated GTP binding protein 1)
- HAUS7 (HAUS augmin like complex subunit 7)
- KIF18B (kinesin family member 18B)
- MID1IP1 (MID1 interacting protein 1)
- TAOK1 (TAO kinase 1)
- CDH5 (cadherin 5)
- HAUS2 (HAUS augmin like complex subunit 2)
- TUBA1A (tubulin alpha 1a)
- SSNA1 (SS nuclear autoantigen 1)
- CCSAP (centriole, cilia and spindle associated protein)
- KIF21A (kinesin family member 21A)
- MAP1A (microtubule associated protein 1A)
- HAUS8 (HAUS augmin like complex subunit 8)
- SKA1 (spindle and kinetochore associated complex subunit 1)
- TRIM54 (tripartite motif containing 54)
- CLASP1 (cytoplasmic linker associated protein 1)
- GOLGA2 (golgin A2)
- ARHGEF7 (Rho guanine nucleotide exchange factor 7)
- KIF2A (kinesin family member 2A)
- TUBG1 (tubulin gamma 1)
- KIF2C (kinesin family member 2C)
- CDK5RAP2 (CDK5 regulatory subunit associated protein 2)
- KIF19 (kinesin family member 19)
- PPP2CA (protein phosphatase 2 catalytic subunit alpha)
- CKAP5 (cytoskeleton associated protein 5)
- RPS3 (ribosomal protein S3)
- SPEF1 (sperm flagellar and cilia associated 1)
- PAK1 (p21 (RAC1) activated kinase 1)
- KIF24 (kinesin family member 24)
- CAV3 (caveolin 3)
- CAMSAP2 (calmodulin regulated spectrin associated protein family member 2)
- CAMSAP1 (calmodulin regulated spectrin associated protein 1)
- KIF2B (kinesin family member 2B)
- MECP2 (methyl-CpG binding protein 2)
- TUBB1 (tubulin beta 1 class VI)
- PPP2CB (protein phosphatase 2 catalytic subunit beta)
- AURKB (aurora kinase B)
- HAUS6 (HAUS augmin like complex subunit 6)
- SKA2 (spindle and kinetochore associated complex subunit 2)
- APC (APC regulator of Wnt signaling pathway)
- CSNK1D (casein kinase 1 delta)
- SKA3 (spindle and kinetochore associated complex subunit 3)
- GAS2L1 (growth arrest specific 2 like 1)
- NCKAP5L (NCK associated protein 5 like)
- MAP7D3 (MAP7 domain containing 3)
- FES (FES proto-oncogene, tyrosine kinase)
- STMND1 (stathmin domain containing 1)
- ARHGEF2 (Rho/Rac guanine nucleotide exchange factor 2)
- TRPV4 (transient receptor potential cation channel subfamily V member 4)
- CFAP100 (cilia and flagella associated protein 100)
- ZNF207 (zinc finger protein 207)
- RANBP9 (RAN binding protein 9)
